Organism: Homo sapiens
Source: miEAA, miRTarBase mature

microRNAs (16):
- hsa-miR-8081
- hsa-miR-5702
- hsa-let-7b-5p
- hsa-miR-6844
- hsa-miR-186-5p
- hsa-miR-92b-3p
- hsa-miR-484
- hsa-miR-10b-5p
- hsa-miR-627-5p
- hsa-miR-937-5p
- hsa-miR-103a-3p
- hsa-miR-16-5p
- hsa-miR-101-3p
- hsa-miR-10a-5p
- hsa-miR-30a-5p
- hsa-miR-193b-3p

microRNA set: XPO7
